# lymphatic endothelial cell fate commitment

Organism: Homo sapiens
Source: miEAA, miRPathDB GO Biological process mature

microRNAs (1):
hsa-miR-877-5p
